microRNA set: CRABP1
Species: Homo sapiens
Database: miEAA, miRTarBase mature

microRNAs (1):
- hsa-miR-335-5p
